Organism: Homo sapiens
Source: miEAA, GO Annotations indirect mature

microRNAs (298):
hsa-miR-6514-3p, hsa-miR-1976, hsa-miR-1179, hsa-miR-5011-5p, hsa-miR-520g-3p, hsa-miR-4724-5p, hsa-miR-5000-3p, hsa-miR-155-5p, hsa-miR-6807-5p, hsa-miR-4789-5p, hsa-miR-30a-5p, hsa-miR-4509, hsa-miR-362-3p, hsa-miR-5006-3p, hsa-miR-6792-3p, hsa-miR-6832-5p, hsa-miR-1911-3p, hsa-miR-34a-5p, hsa-let-7a-3p, hsa-miR-5193, hsa-miR-3622a-3p, hsa-miR-6798-5p, hsa-miR-3609, hsa-miR-642a-3p, hsa-miR-4798-5p,
hsa-miR-148a-5p, hsa-miR-374a-5p, hsa-miR-3174, hsa-miR-6124, hsa-miR-3152-3p, hsa-miR-22-3p, hsa-miR-4733-3p, hsa-miR-20b-5p, hsa-miR-557, hsa-miR-558, hsa-miR-6873-3p, hsa-miR-300, hsa-miR-548az-5p, hsa-miR-1236-3p, hsa-miR-5089-5p, hsa-miR-6747-3p, hsa-miR-6878-3p, hsa-miR-548l, hsa-miR-122-3p, hsa-miR-127-5p, hsa-miR-6867-3p, hsa-miR-548ar-3p, hsa-miR-329-3p, hsa-miR-1304-3p, hsa-miR-4732-5p,
hsa-miR-629-3p, hsa-miR-6833-3p, hsa-miR-302c-3p, hsa-miR-6727-3p, hsa-miR-4755-5p, hsa-miR-3123, hsa-miR-627-3p, hsa-miR-106a-3p, hsa-miR-6870-3p, hsa-miR-6790-3p, hsa-miR-548az-3p, hsa-miR-548aq-3p, hsa-miR-3622b-3p, hsa-miR-324-3p, hsa-miR-548f-3p, hsa-miR-548aj-3p, hsa-miR-4682, hsa-miR-6821-3p, hsa-miR-619-5p, hsa-miR-519d-3p, hsa-miR-223-5p, hsa-miR-511-3p, hsa-miR-335-5p, hsa-miR-4667-3p, hsa-miR-4784,
hsa-miR-5584-3p, hsa-miR-6809-5p, hsa-miR-1228-3p, hsa-miR-98-3p, hsa-miR-4684-5p, hsa-miR-372-3p, hsa-miR-3692-3p, hsa-miR-218-5p, hsa-miR-548x-3p, hsa-miR-6780b-3p, hsa-miR-183-3p, hsa-miR-7161-5p, hsa-miR-212-5p, hsa-miR-141-5p, hsa-miR-6868-3p, hsa-miR-106b-5p, hsa-miR-1237-3p, hsa-miR-30c-5p, hsa-miR-374c-3p, hsa-miR-450b-5p, hsa-miR-100-5p, hsa-miR-6791-3p, hsa-miR-548p, hsa-miR-6716-5p, hsa-miR-4727-3p,
hsa-miR-4793-3p, hsa-miR-381-3p, hsa-miR-1277-5p, hsa-miR-544b, hsa-miR-219a-1-3p, hsa-miR-211-5p, hsa-miR-4757-5p, hsa-miR-4780, hsa-miR-652-3p, hsa-miR-4645-5p, hsa-let-7e-5p, hsa-miR-6890-3p, hsa-miR-142-3p, hsa-miR-548t-5p, hsa-miR-18a-3p, hsa-miR-92a-3p, hsa-miR-548u, hsa-miR-135a-5p, hsa-miR-373-3p, hsa-miR-6881-3p, hsa-let-7g-5p, hsa-miR-548e-3p, hsa-miR-6894-3p, hsa-miR-664b-3p, hsa-miR-181b-5p,
hsa-miR-603, hsa-miR-520c-3p, hsa-miR-1247-3p, hsa-miR-4460, hsa-miR-5589-5p, hsa-miR-582-5p, hsa-miR-4424, hsa-miR-4452, hsa-miR-6832-3p, hsa-miR-3160-3p, hsa-miR-1248, hsa-miR-153-5p, hsa-miR-125a-5p, hsa-miR-204-5p, hsa-miR-200a-3p, hsa-miR-23c, hsa-miR-4282, hsa-miR-4287, hsa-miR-191-3p, hsa-miR-1913, hsa-miR-302d-5p, hsa-let-7a-2-3p, hsa-miR-4766-3p, hsa-miR-4744, hsa-miR-642b-5p,
hsa-miR-16-5p, hsa-miR-548n, hsa-miR-17-5p, hsa-miR-670-3p, hsa-miR-507, hsa-miR-595, hsa-miR-877-3p, hsa-miR-6829-3p, hsa-miR-4638-5p, hsa-miR-302b-3p, hsa-miR-150-5p, hsa-miR-30b-5p, hsa-miR-3919, hsa-miR-3148, hsa-miR-193a-3p, hsa-miR-4324, hsa-miR-1281, hsa-miR-623, hsa-miR-6809-3p, hsa-miR-452-3p, hsa-miR-4691-5p, hsa-miR-30d-5p, hsa-miR-571, hsa-miR-648, hsa-miR-4436a,
hsa-miR-4772-3p, hsa-miR-4797-5p, hsa-miR-5692a, hsa-miR-8084, hsa-miR-6744-3p, hsa-miR-21-5p, hsa-miR-302b-5p, hsa-miR-4284, hsa-miR-4485-5p, hsa-miR-5696, hsa-miR-186-3p, hsa-miR-520d-3p, hsa-miR-4328, hsa-miR-520b-3p, hsa-miR-23a-3p, hsa-miR-3613-3p, hsa-miR-1183, hsa-miR-3163, hsa-miR-5088-3p, hsa-miR-579-3p, hsa-miR-6515-3p, hsa-miR-302f, hsa-miR-4252, hsa-miR-33a-5p, hsa-miR-4487,
hsa-miR-548j-3p, hsa-miR-4668-5p, hsa-miR-548ah-5p, hsa-miR-6891-3p, hsa-miR-548ae-3p, hsa-miR-3177-5p, hsa-miR-6753-5p, hsa-miR-4699-3p, hsa-miR-148b-3p, hsa-miR-205-5p, hsa-miR-520a-3p, hsa-miR-4433b-3p, hsa-miR-3677-5p, hsa-let-7f-1-3p, hsa-miR-4673, hsa-miR-4275, hsa-miR-548av-3p, hsa-miR-5580-3p, hsa-miR-4668-3p, hsa-miR-508-3p, hsa-miR-548c-3p, hsa-miR-4793-5p, hsa-miR-6506-5p, hsa-miR-302e, hsa-miR-20a-5p,
hsa-miR-22-5p, hsa-miR-6875-3p, hsa-miR-5196-3p, hsa-miR-548am-3p, hsa-miR-4768-5p, hsa-miR-24-3p, hsa-miR-526b-3p, hsa-miR-1307-3p, hsa-miR-520e-3p, hsa-miR-7113-3p, hsa-miR-320a-3p, hsa-miR-23b-3p, hsa-miR-302a-3p, hsa-miR-3928-5p, hsa-miR-6778-3p, hsa-miR-4796-3p, hsa-miR-1468-3p, hsa-miR-642b-3p, hsa-miR-190a-3p, hsa-let-7b-5p, hsa-miR-4722-3p, hsa-let-7g-3p, hsa-miR-6806-3p, hsa-miR-891b, hsa-miR-1250-3p,
hsa-miR-3150b-3p, hsa-miR-660-3p, hsa-miR-4685-3p, hsa-miR-1470, hsa-miR-139-5p, hsa-miR-5571-5p, hsa-miR-512-3p, hsa-miR-20a-3p, hsa-miR-4325, hsa-miR-4713-5p, hsa-miR-3680-3p, hsa-miR-3924, hsa-miR-135b-5p, hsa-miR-3941, hsa-miR-93-5p, hsa-miR-187-5p, hsa-miR-3119, hsa-miR-8485, hsa-miR-4778-3p, hsa-miR-26b-5p, hsa-miR-4731-5p, hsa-miR-6845-3p, hsa-miR-548a-3p, hsa-miR-4742-5p, hsa-miR-4469,
hsa-miR-6072, hsa-miR-4707-3p, hsa-miR-30e-5p, hsa-miR-335-3p, hsa-let-7b-3p, hsa-miR-153-3p, hsa-miR-129-5p, hsa-miR-181d-5p, hsa-miR-548ah-3p, hsa-miR-520h, hsa-miR-328-3p, hsa-miR-302d-3p, hsa-miR-106a-5p, hsa-miR-148a-3p, hsa-miR-3978, hsa-miR-1200, hsa-miR-502-5p, hsa-miR-130a-5p, hsa-miR-6749-3p, hsa-miR-193b-3p, hsa-miR-6741-3p, hsa-miR-6869-5p, hsa-miR-181a-5p

microRNA set: inflammatory response to antigenic stimulus (GO:0002437)
